spermatogenic failure 100
Rattus norvegicus, Rat Genome Database disease ontology annotations

A spermatogenic failure characterized by male infertility due to asthenoteratozoospermia resulting from multiple morphologic abnormalities of the sperm flagella that has material basis in homozygous or compound heterozygous mutation in the DNAH12 gene on chromosome 3p14.

Identifier: DOID:0070729
Synonyms: SPGF100
Parent terms: is a autosomal recessive disease; is a spermatogenic failure
Evidence codes: ISO sequence orthology

Genes annotated directly (1):
- Dnah12 (dynein, axonemal, heavy chain 12): ISO from ClinVar; ISO from OMIM
